# nucleotide-excision repair factor 2 complex (GO:0000111)

Organism: Mus musculus
Source: miEAA, GO Annotations indirect mature

microRNAs (2):
mmu-miR-17-5p mmu-miR-223-3p
